PMC3815156-pone.0079298.s013.xlsx-Sheet1-Supplement Table 11 Network Statistics Of The Nodes With 5 Or More Connections In The HER2 Network ERBB2
Homo sapiens, Enrichr library Rummagene kinases

Study: PMC3815156
Set type: gene sets mined from supplementary tables of open-access papers
Resource: https://rummagene.com/

Genes (81):
PCNP RB1 BCLAF1 TOP2B UBE2D1 THRA RPS6KA4 NUP42 PDGFB COPS2 ABL1 BCL3 DDX23 NUP133 PPP1CC STAT5A RANBP2 HMGB1 PRKACA CKAP5 PIK3R1 CASP3 E2F1 ACTG1 FLNB
SMARCA4 LAMB2 CCAR1 CDC40 AKT2 SNRPB MAPK7 MATR3 PLCB4 NUP107 NUP54 SF3A2 UBE3A PSMC6 MED1 ITGAV CAV1 RAB5A HNRNPF TUBA1A SMARCE1 PLK4 UPF3B RELA CREB1
NUP205 XPO1 ILK CEP57 NUP214 ALMS1 CSNK1G2 PIK3CA AHCTF1 BARD1 CHUK GNA13 RAP1BL BCL2L1 TPR RAP1A ITGAX TGFBR1 PIP5K1C NUDT21 COL6A2 RAP1B IRF3 TP53 SNRPA
FYN GSK3B RHOT2 CTBP1 ATF4 PRPF6
